Structure: ureteric trunk (part 2 of 2)
Species: Mus musculus
Database: Alliance of Genome Resources curated wild-type expression
Identifier: EMAPA:27697
Parent terms: part of metanephros; part of primitive collecting duct; part of collecting duct
Child terms with annotated genes: medullary collecting duct (236); cortical collecting duct (233); outer medullary collecting duct (162); inner medullary collecting duct (148)
Aspect: anatomical structure

Genes expressed here, continued:
- Nrf1: (TS23, RNA in situ)
- Nrip1 (nuclear receptor interacting protein 1): (TS23, RNA in situ)
- Nsd1: (TS23, RNA in situ)
- Nsd3: (TS23, RNA in situ)
- Nsmaf: (TS23, RNA in situ)
- Obox5: (TS23, RNA in situ)
- Ogfrl1: (TS23, RNA in situ)
- Olig3: (TS23, RNA in situ)
- Onecut1: (TS23, RNA in situ)
- Onecut2: (TS23, RNA in situ)
- Onecut3: (TS23, RNA in situ)
- Ovol2: (TS23, RNA in situ)
- Pacsin2: (TS27, immunohistochemistry) PMID:23235565
- Paf1: (TS23, RNA in situ)
- Pax8: (TS23, RNA in situ)
- Pbrm1 (polybromo 1): (TS23, RNA in situ)
- Pbx2: (TS23, RNA in situ)
- Pcbd1: (TS23, RNA in situ)
- Pcgf1: (TS23, RNA in situ)
- Pcgf2: (TS23, RNA in situ)
- Pcgf3: (TS23, RNA in situ)
- Pde8b: (TS26, RNA in situ)
- Per1: (TS23, RNA in situ)
- Pex5: (TS23, RNA in situ)
- Pgr: (TS23, RNA in situ)
- Pgrmc1: (TS23, RNA in situ)
- Phc1: (TS23, RNA in situ); (TS20, RNA in situ)
- Phf1: (TS23, RNA in situ)
- Phf10: (TS23, RNA in situ)
- Phf12 (PHD finger protein 12): (TS23, RNA in situ)
- Phf14: (TS23, RNA in situ)
- Phf2 (PHD finger protein 2): (TS23, RNA in situ)
- Phf23: (TS23, RNA in situ)
- Phf3 (PHD finger protein 3): (TS23, RNA in situ)
- Phip: (TS23, RNA in situ)
- Phtf1: (TS23, RNA in situ)
- Pias1: (TS23, RNA in situ)
- Pias3: (TS23, RNA in situ)
- Pias4: (TS23, RNA in situ)
- Pid1: (TS21, RNA in situ)
- Pkhd1l1: (TS23, RNA in situ)
- Pknox1: (TS23, RNA in situ)
- Pla2g2f: (TS28, RNA in situ)
- Plag1: (TS23, RNA in situ)
- Plekha1 (pleckstrin homology domain containing A1): (TS26, RNA in situ); (TS28, RNA in situ)
- Plin3: (TS23, RNA in situ)
- Plxna1: (TS23, RNA in situ)
- Pml: (TS23, RNA in situ)
- Pogz: (TS23, RNA in situ)
- Polr1h: (TS23, RNA in situ)
- Polr2i: (TS23, RNA in situ)
- Polr2m (polymerase (RNA) II (DNA directed) polypeptide M): (TS23, RNA in situ)
- Porcn: (TS23, RNA in situ)
- Pou2f1: (TS23, RNA in situ)
- Pou3f2: (TS23, RNA in situ)
- Pou3f3: (TS23, RNA in situ)
- Ppard: (TS23, RNA in situ)
- Ppp2cb (protein phosphatase 2 (formerly 2A), catalytic subunit, beta isoform): (TS23, RNA in situ)
- Ppp2r1a: (TS23, RNA in situ)
- Prdm15: (TS23, RNA in situ)
- Prdm16: (TS23, RNA in situ)
- Prdm5 (PR domain containing 5): (TS23, RNA in situ)
- Prkce: (TS23, RNA in situ)
- Prr5l: (TS26, RNA in situ)
- Prrx1: (TS23, RNA in situ)
- Prrx2: (TS23, RNA in situ)
- Prss8: (TS23, RNA in situ)
- Psmd14: (TS23, RNA in situ)
- Ptch1: (TS23, RNA in situ)
- Pygo1 (pygopus 1): (TS23, RNA in situ)
- Qrich1: (TS23, RNA in situ)
- Rab17: (TS24, RNA in situ) PMID:8486736; (TS26, RNA in situ) PMID:8486736
- Rab3ip: (TS23, RNA in situ)
- Rabl3: (TS23, RNA in situ)
- Rag1: (TS23, RNA in situ)
- Rara: (TS23, RNA in situ)
- Rbbp5: (TS23, RNA in situ)
- Rbm4: (TS23, RNA in situ)
- Rbpms: (TS23, RNA in situ)
- Rcbtb1: (TS23, RNA in situ)
- Rcor3: (TS23, RNA in situ)
- Repin1: (TS23, RNA in situ)
- Rere: (TS23, RNA in situ)
- Rest: (TS23, RNA in situ)
- Rfc1: (TS23, RNA in situ)
- Rfng: (TS23, RNA in situ)
- Rfx1 (regulatory factor X, 1 (influences HLA class II expression)): (TS23, RNA in situ)
- Rgs2: (TS23, RNA in situ)
- Rhobtb3: (TS23, RNA in situ)
- Rhox9: (TS23, RNA in situ)
- Ring1: (TS23, RNA in situ)
- Rlf: (TS23, RNA in situ)
- Rlim: (TS23, RNA in situ)
- Rnf10: (TS23, RNA in situ)
- Rnf11: (TS23, RNA in situ)
- Rnf111: (TS23, RNA in situ)
- Rnf115: (TS23, RNA in situ)
- Rnf138: (TS23, RNA in situ)
- Rnf14: (TS23, RNA in situ)
- Rnf149: (TS23, RNA in situ)
- Rnf180: (TS23, RNA in situ)
- Rnf185: (TS23, RNA in situ)
- Rnf186 (ring finger protein 186): (TS23, RNA in situ)
- Rnf19a: (TS23, RNA in situ)
- Rnf2: (TS23, RNA in situ)
- Rnf20: (TS23, RNA in situ)
- Rnf24: (TS23, RNA in situ)
- Rnf26: (TS23, RNA in situ)
- Rnf32: (TS23, RNA in situ)
- Rnf34 (ring finger protein 34): (TS23, RNA in situ)
- Rnf4: (TS23, RNA in situ)
- Rnf40: (TS23, RNA in situ)
- Rnf41 (ring finger protein 41): (TS23, RNA in situ)
- Rnf43: (TS23, RNA in situ)
- Rnf44: (TS23, RNA in situ)
- Rnf5: (TS23, RNA in situ)
- Rnf6: (TS23, RNA in situ)
- Rnf7: (TS23, RNA in situ)
- Rock2: (TS23, RNA in situ)
- Rprm: (TS23, RNA in situ) PMID:28705898
- Rpsa: (TS23, RNA in situ)
- Rreb1: (TS23, RNA in situ)
- Rtn3: (TS23, RNA in situ)
- Rtn4 (reticulon 4): (TS23, RNA in situ)
- Runx1 (runt related transcription factor 1): (TS23, RNA in situ)
- Runx2: (TS23, RNA in situ)
- Runx3: (TS23, RNA in situ)
- Rxra: (TS23, RNA in situ)
- Rybp: (TS23, RNA in situ)
- Sart1: (TS23, RNA in situ)
- Scmh1: (TS23, RNA in situ)
- Scnn1b: (TS21, RNA in situ)
- Scrt1: (TS23, RNA in situ)
- Scx: (TS23, RNA in situ)
- Sdc4: (TS23, RNA in situ); (TS23, RNA in situ) PMID:18346943
- Sdcbp: (TS23, RNA in situ)
- Sdk1: (TS20, immunohistochemistry) PMID:15213259; (TS23, immunohistochemistry) PMID:15213259
- Sdk2: (TS20, immunohistochemistry) PMID:15213259; (TS23, immunohistochemistry) PMID:15213259
- Sel1l: (TS23, RNA in situ)
- Sema3b: (TS23, RNA in situ)
- Sema4a: (TS23, RNA in situ)
- Sema5a: (TS23, RNA in situ)
- Sertad2: (TS23, RNA in situ)
- Sf1: (TS23, RNA in situ)
- Sh3rf1: (TS23, RNA in situ)
- Sharpin: (TS23, RNA in situ)
- Shh: (TS20, RNA in situ) PMID:31242448; (TS20, RNA in situ); 1 more
- Sin3b (transcriptional regulator, SIN3B (yeast)): (TS23, RNA in situ)
- Six4: (TS23, RNA in situ)
- Six5: (TS23, RNA in situ)
- Skp1 (S-phase kinase-associated protein 1): (TS23, RNA in situ)
- Slc12a2: (TS22, RNA in situ) PMID:16814616
- Slc25a13: (TS20, RNA in situ)
- Slc26a4: (TS28, RNA in situ)
- Slc4a9: (TS23, RNA in situ) PMID:28705898
- Slit2: (TS23, RNA in situ); (TS21, RNA in situ) PMID:10842075
- Smad2: (TS23, RNA in situ)
- Smad3 (SMAD family member 3): (TS23, RNA in situ)
- Smad4: (TS23, RNA in situ)
- Smad5: (TS23, RNA in situ)
- Smad7: (TS23, RNA in situ); (TS20, RNA in situ)
- Smarca4: (TS23, RNA in situ)
- Smarcal1: (TS23, RNA in situ)
- Smarcb1: (TS23, RNA in situ)
- Smarcc1 (SWI/SNF related BAF chromatin remodeling complex subunit C1): (TS23, RNA in situ)
- Smarcd1: (TS23, RNA in situ)
- Smarcd2: (TS23, RNA in situ)
- Smarce1 (SWI/SNF related BAF chromatin remodeling complex subunit E1): (TS23, RNA in situ)
- Smurf1: (TS23, RNA in situ)
- Smurf2: (TS23, RNA in situ)
- Snapc2: (TS23, RNA in situ)
- Snapc5: (TS23, RNA in situ)
- Snf8: (TS23, RNA in situ)
- Snw1: (TS23, RNA in situ)
- Sort1: (TS23, RNA in situ)
- Sostdc1: (TS21, RNA in situ) PMID:14623234
- Sox13 (SRY (sex determining region Y)-box 13): (TS23, RNA in situ)
- Sox15: (TS23, RNA in situ)
- Sox30: (TS23, RNA in situ)
- Sox4: (TS23, RNA in situ)
- Sox6: (TS23, RNA in situ)
- Sox7: (TS23, RNA in situ)
- Sox9 (SRY (sex determining region Y)-box 9): (TS23, immunohistochemistry); (TS27, immunohistochemistry); 1 more
- Sp1: (TS23, RNA in situ)
- Sp2: (TS23, RNA in situ)
- Sp3: (TS23, RNA in situ)
- Sp6: (TS23, RNA in situ)
- Sphk2: (TS23, RNA in situ)
- Spint2: (TS20, RNA in situ) PMID:17452023
- Sppl2a: (TS23, RNA in situ)
- Spred2: (TS23, RNA in situ) PMID:28705898
- Sprr1a: (TS23, RNA in situ) PMID:28705898
- Sprr2f: (TS23, RNA in situ) PMID:28705898
- Spry2: (TS20, RNA in situ) PMID:31242448
- Spryd4: (TS23, RNA in situ)
- Sqstm1: (TS23, RNA in situ)
- Sra1: (TS23, RNA in situ)
- Srebf1: (TS23, RNA in situ)
- Srebf2: (TS23, RNA in situ)
- Srf: (TS23, RNA in situ)
- Ssr1: (TS23, RNA in situ)
- Ssr3: (TS23, RNA in situ)
- Ssrp1: (TS23, RNA in situ)
- Sst: (TS23, RNA in situ)
- Stab1: (TS23, RNA in situ)
- Stab2: (TS23, RNA in situ)
- Stard4: (TS23, RNA in situ)
- Stat3: (TS23, RNA in situ)
- Stat4: (TS23, RNA in situ)
- Stc1: (TS26, RNA in situ)
- Stmn2: (TS23, RNA in situ)
- Supt5: (TS23, RNA in situ)
- Tab1: (TS23, RNA in situ)
- Tacc2: (TS23, RNA in situ)
- Tada3: (TS23, RNA in situ)
- Taf1: (TS23, RNA in situ)
- Taf11: (TS23, RNA in situ)
- Taf15: (TS23, RNA in situ)
- Taf4b: (TS23, RNA in situ)
- Taf5l: (TS23, RNA in situ)
- Taf6: (TS23, RNA in situ)
- Taf7: (TS23, RNA in situ)
- Taf9: (TS23, RNA in situ)
- Tbc1d14 (TBC1 domain family, member 14): (TS26, RNA in situ)
- Tbp: (TS23, RNA in situ)
- Tbx1: (TS23, RNA in situ)
- Tbx10: (TS23, RNA in situ)
- Tbx15: (TS23, RNA in situ)
- Tbx19: (TS23, RNA in situ)
- Tbx2: (TS21, RNA in situ)
- Tbx21: (TS23, RNA in situ)
- Tbx3: (TS23, RNA in situ)
- Tbx5: (TS23, RNA in situ)
- Tbx6: (TS23, RNA in situ)
- Tcea2: (TS23, RNA in situ)
- Tceal8: (TS23, RNA in situ)
- Tcf12: (TS23, RNA in situ)
- Tcf20: (TS23, RNA in situ)
- Tcf21: (TS23, RNA in situ)
- Tcf25: (TS23, RNA in situ)
- Tcf3: (TS23, RNA in situ)
- Tcf4: (TS23, RNA in situ)
- Tcf7l2: (TS23, RNA in situ)
- Tead4: (TS23, RNA in situ)
- Tes: (TS23, RNA in situ)
- Tfam: (TS23, RNA in situ)
- Tfap2a: (TS23, RNA in situ)
- Tfap2b: (TS23, RNA in situ)
- Tfap2d: (TS23, RNA in situ)
- Tfap4: (TS23, RNA in situ)
- Tfcp2: (TS23, RNA in situ)
- Tfcp2l1: (TS23, RNA in situ)
- Tgfbr1: (TS21, RNA in situ) PMID:21491542; (TS21, RNA in situ)
- Tgif2: (TS23, RNA in situ)
- Tgif2lx1: (TS23, RNA in situ)
- Thap4 (THAP domain containing 4): (TS23, RNA in situ)
- Thap7: (TS23, RNA in situ)
- Thrap3: (TS23, RNA in situ)
- Ticam1 (TIR domain containing adaptor molecule 1): (TS23, RNA in situ)
- Tigd5: (TS23, RNA in situ)
- Timm10 (translocase of inner mitochondrial membrane 10): (TS23, RNA in situ)
- Timm13: (TS23, RNA in situ)
- Timm9: (TS23, RNA in situ)
- Tle3: (TS23, RNA in situ)
- Tlx1: (TS23, RNA in situ)
- Tmem147: (TS21, RNA in situ)
- Tmem68: (TS23, RNA in situ)
- Tnfaip3: (TS23, RNA in situ)
- Tomm6: (TS23, RNA in situ)
- Tpi1: (TS26, RNA in situ)
- Traf2: (TS23, RNA in situ)
- Traf5: (TS23, RNA in situ)
- Trak2: (TS23, RNA in situ)
- Trim12c: (TS23, RNA in situ)
- Trim13: (TS23, RNA in situ)
- Trim14: (TS23, RNA in situ)
- Trim16: (TS23, RNA in situ)
- Trim24: (TS23, RNA in situ)
- Trim26: (TS23, RNA in situ)
- Trim27: (TS23, RNA in situ)
- Trim3: (TS23, RNA in situ)
- Trim30a: (TS23, RNA in situ)
- Trim32: (TS23, RNA in situ)
- Trim33: (TS23, RNA in situ)
- Trim35 (tripartite motif-containing 35): (TS23, RNA in situ)
- Trim37: (TS23, RNA in situ)
- Trim39: (TS23, RNA in situ)
- Trim47: (TS23, RNA in situ)
- Trim8: (TS23, RNA in situ)
- Trip12: (TS23, RNA in situ)
- Trip4 (thyroid hormone receptor interactor 4): (TS23, RNA in situ)
- Trp53rkb (transformation related protein 53 regulating kinase B): (TS23, RNA in situ)
- Trps1: (TS23, RNA in situ)
- Tsc22d1: (TS23, RNA in situ)
- Tsc22d3 (TSC22 domain family, member 3): (TS23, RNA in situ)
- Tsc22d4: (TS23, RNA in situ)
- Tst: (TS23, RNA in situ)
- Ttf1: (TS23, RNA in situ)
- U2af1: (TS23, RNA in situ)
- Ubox5: (TS23, RNA in situ)
- Ubr7: (TS23, RNA in situ)
- Ubtf: (TS23, RNA in situ)
- Uhrf1 (ubiquitin-like, containing PHD and RING finger domains, 1): (TS23, RNA in situ)
- Uhrf2: (TS23, RNA in situ)
- Unc5b: (TS23, RNA in situ)
- Upk1b: (TS23, RNA in situ) PMID:28705898
- Upk3a: (TS23, RNA in situ) PMID:28705898
- Usf1: (TS23, RNA in situ)
- Uty (ubiquitously transcribed tetratricopeptide repeat containing, Y-linked): (TS23, RNA in situ)
- Vangl2: (TS24, immunohistochemistry) PMID:16962386
- Vldlr: (TS23, RNA in situ) PMID:28705898
- Vps26b: (TS23, RNA in situ)
- Vps72: (TS23, RNA in situ)
- Wasl: (TS23, RNA in situ)
- Wbp4: (TS23, RNA in situ)
- Wdfy2: (TS23, RNA in situ)
- Wfdc2: (TS20, RNA in situ)
- Wnt16: (TS23, RNA in situ)
- Wnt7b (WNT family member 7B): (TS21, RNA in situ); (TS20, RNA in situ); 7 more
- Wnt9b: (TS28, RNA in situ) PMID:21963425; (TS23, RNA in situ); 3 more
- Wwc1: (TS23, RNA in situ)
- Xiap: (TS23, RNA in situ)
- Zbtb1: (TS23, RNA in situ)
- Zbtb11: (TS23, RNA in situ)
- Zbtb17: (TS23, RNA in situ)
- Zbtb18: (TS23, RNA in situ)
- Zbtb21: (TS23, RNA in situ)
- Zbtb22: (TS23, RNA in situ)
- Zbtb24: (TS23, RNA in situ)
- Zbtb25: (TS23, RNA in situ)
- Zbtb38: (TS23, RNA in situ)
- Zbtb4: (TS23, RNA in situ)
- Zbtb40: (TS23, RNA in situ)
- Zbtb44: (TS23, RNA in situ)
- Zc3h3: (TS23, RNA in situ)
- Zc3h6: (TS23, RNA in situ)
- Zcchc14: (TS23, RNA in situ)
- Zdhhc16: (TS23, RNA in situ)
- Zfand5: (TS23, RNA in situ)
- Zfhx2: (TS23, RNA in situ)
- Zfhx3: (TS23, RNA in situ)
- Zfp1: (TS23, RNA in situ)
- Zfp106: (TS23, RNA in situ)
- Zfp119a: (TS23, RNA in situ)
- Zfp12: (TS23, RNA in situ)
- Zfp120: (TS23, RNA in situ)
- Zfp142: (TS23, RNA in situ)
- Zfp143: (TS23, RNA in situ)
- Zfp146: (TS23, RNA in situ)
- Zfp169: (TS23, RNA in situ)
- Zfp180: (TS23, RNA in situ)
- Zfp207: (TS23, RNA in situ)
- Zfp212: (TS23, RNA in situ)
- Zfp213: (TS23, RNA in situ)
- Zfp24: (TS23, RNA in situ)
- Zfp260: (TS23, RNA in situ)
- Zfp263: (TS23, RNA in situ)
- Zfp27: (TS23, RNA in situ)
- Zfp275: (TS23, RNA in situ)
- Zfp277: (TS23, RNA in situ)
- Zfp281: (TS23, RNA in situ)
- Zfp282: (TS23, RNA in situ)
- Zfp292: (TS23, RNA in situ)
- Zfp3 (zinc finger protein 3): (TS23, RNA in situ)
- Zfp318: (TS23, RNA in situ)
- Zfp319: (TS23, RNA in situ)
- Zfp324: (TS23, RNA in situ)
- Zfp326: (TS23, RNA in situ)
- Zfp329: (TS23, RNA in situ)
- Zfp334: (TS23, RNA in situ)
- Zfp346: (TS23, RNA in situ)
- Zfp354b: (TS23, RNA in situ)
- Zfp358: (TS23, RNA in situ)
- Zfp369: (TS23, RNA in situ)
- Zfp36l1: (TS23, RNA in situ)
- Zfp382: (TS23, RNA in situ)
- Zfp384: (TS23, RNA in situ)
- Zfp397: (TS23, RNA in situ)
- Zfp398: (TS23, RNA in situ)
- Zfp41: (TS23, RNA in situ)
- Zfp410: (TS23, RNA in situ)
- Zfp422: (TS23, RNA in situ)
- Zfp426: (TS23, RNA in situ)
- Zfp445: (TS23, RNA in situ)
- Zfp446: (TS23, RNA in situ)
- Zfp449: (TS23, RNA in situ)
- Zfp46: (TS23, RNA in situ)
- Zfp467: (TS23, RNA in situ)
- Zfp472 (zinc finger protein 472): (TS23, RNA in situ)
- Zfp51: (TS23, RNA in situ)
- Zfp513: (TS23, RNA in situ)
- Zfp521: (TS23, RNA in situ)
- Zfp523: (TS23, RNA in situ)
- Zfp526: (TS23, RNA in situ)
- Zfp532: (TS23, RNA in situ)
- Zfp566: (TS23, RNA in situ)
- Zfp574: (TS23, RNA in situ)
- Zfp592: (TS23, RNA in situ)
- Zfp60 (zinc finger protein 60): (TS23, RNA in situ)
- Zfp606: (TS23, RNA in situ)
- Zfp612: (TS23, RNA in situ)
- Zfp62: (TS23, RNA in situ)
- Zfp623: (TS23, RNA in situ)
- Zfp626 (zinc finger protein 626): (TS23, RNA in situ)
- Zfp628: (TS23, RNA in situ)
- Zfp639: (TS23, RNA in situ)
- Zfp653: (TS23, RNA in situ)
- Zfp661: (TS23, RNA in situ)
- Zfp668: (TS23, RNA in situ)
- Zfp672: (TS23, RNA in situ)
- Zfp687 (zinc finger protein 687): (TS23, RNA in situ)
- Zfp688: (TS23, RNA in situ)
- Zfp692: (TS23, RNA in situ)
- Zfp740: (TS23, RNA in situ)
- Zfp760: (TS23, RNA in situ)
- Zfp764 (zinc finger protein 764): (TS23, RNA in situ)
- Zfp777 (zinc finger protein 777): (TS23, RNA in situ)
- Zfp780b: (TS23, RNA in situ)
- Zfp787: (TS23, RNA in situ)
- Zfp825: (TS23, RNA in situ)
- Zfp9: (TS23, RNA in situ)
- Zfp90: (TS23, RNA in situ)
- Zfp92: (TS23, RNA in situ)
- Zfp937: (TS23, RNA in situ)
- Zfp94: (TS23, RNA in situ)
- Zfp991: (TS23, RNA in situ)
- Zfpl1: (TS23, RNA in situ)
- Zfr: (TS23, RNA in situ)
- Zfx: (TS23, RNA in situ)
- Zfy1: (TS23, RNA in situ)
- Zfyve16: (TS23, RNA in situ)
- Zfyve27 (zinc finger, FYVE domain containing 27): (TS23, RNA in situ)
- Zfyve9: (TS23, RNA in situ)
- Zhx1: (TS23, RNA in situ)
- Zhx3: (TS23, RNA in situ)
- Zic1: (TS23, RNA in situ)
- Zic4: (TS23, RNA in situ)
- Zik1: (TS23, RNA in situ)
- Zkscan16 (zinc finger with KRAB and SCAN domains 16): (TS23, RNA in situ)
- Zkscan3: (TS23, RNA in situ)
- Zkscan6: (TS23, RNA in situ)
- Zkscan8: (TS23, RNA in situ)
- Zmat2: (TS23, RNA in situ)
- Zmat5 (zinc finger, matrin type 5): (TS23, RNA in situ)
- Zmiz2: (TS23, RNA in situ)
- Zmym3: (TS23, RNA in situ)
- Zmym5: (TS23, RNA in situ)
- Zmynd19: (TS23, RNA in situ)
- Zmynd8: (TS23, RNA in situ)
- Znrf1: (TS23, RNA in situ)
- Zpr1: (TS23, RNA in situ)
- Zranb1: (TS23, RNA in situ)
- Zranb2: (TS23, RNA in situ)
- Zscan20: (TS23, RNA in situ)
- Zyx: (TS23, RNA in situ)

Further genes annotated to more specific terms (187):
9230104K21Rik, 9230110F11Rik, Aadac, Aard, Acaa2, Acsl1, Actc1, Adam11, Adamts1, Adamts16, Adamts5, Aggf1, Aldh1a3, Aldh7a1, Aldh9a1, Aldoa, Anpep, Anxa11, Apom, App, Aqp1, Aqp4, Arhgap24, Atp6v1e1, Azgp1,
Bmp7, Bsnd, C1qbp, Ca12, Ca2, Ccdc198, Ccnd1, Cd24a, Cd83, Cdh11, Cdk4, Cited2, Clcn5, Clcnkb, Cldn4, Col4a5, Crym, Csnk1a1, Ctnna1, Cttn, Cux2, Cycs, Cyp7b1, Dab2, Dld,
Dlst, Dnajc22, Dspp, Eda2r, Elavl1, Eps8, Ezr, Fabp3, Fblim1, Folr1, Fstl1, Fxyd2, Gart, Gcnt1, Gprc5c, Gpx6, Grik2, Gsdmc, Gsdmc2, Gsdmc4, Gsn, Gsr, Hhex, Hnf4a, Id1,
Id3, Id4, Idh1, Ift88, Itga7, Kcnj1, Kiss1r, Klf3, Klhdc8a, Krt23, Lama5, Lamc1, Ldha, Lef1, Lig1, Lrp2, Map3k7, Mboat1, Mdh2, Me3, Mfap4, Mlxipl, Mmp14, Mmp2, Mt1,
Mta1, Muc20, Ncoa3, Niban1, Npnt, Otub1, Pax2, Pcdh9, Pdha1, Pkd1, Pkd2, Pkhd1, Plagl2, Pole3, Ppm1l, Ppp1r3c, Prdx1, Preb, Prodh2, Ptger1, Ptpn1, Ptpn11, Rad18, Rbm47, Rcc1,
Rela, Rgs11, Rhbg, Rnf146, Saa2, Scin, Scnn1g, Sdhd, Sema3c, Slc13a1, Slc13a3, Slc14a2, Slc16a7, Slc17a3, Slc19a1, Slc1a1, Slc22a5, Slc23a2, Slc25a3, Slc25a44, Slc25a5, Slc2a2, Slc33a1, Slc35a3, Slc35b1,
Slc3a1, Slc43a2, Slc47a1, Slc4a1, Slc4a4, Slc52a3, Slc8a1, Slc9a3, Slco4c1, Smad1, Smarca5, Sorl1, Spp1, Stx2, Tcf7l1, Tead2, Tesc, Tfdp1, Tfe3, Timp2, Tinag, Tns1, Traf7, Trp53, Ttc36,
Uqcrc1, Uqcrh, Vav3, Vdr, Vegfa, Wnk4, Wnt11, Wnt4, Wscd1, Ywhaq, Zbtb7a, Zfp7
